Organism: Mus musculus
Source: Gene Ontology annotations
Aspect: biological process
Evidence codes: IEA electronic annotation; ISO sequence orthology; ISS sequence or structural similarity; NAS non-traceable author statement

Genes annotated directly (7):
- Dhx29 (DExH-box helicase 29): involved in, IEA; ISO
- Surf6 (surfeit gene 6): involved in, NAS PMID:8639267
- Eif5b (eukaryotic translation initiation factor 5B): involved in, IEA; ISO
- Dhx37 (DEAH-box helicase 37): involved in, ISO
- Eif2a (eukaryotic translation initiation factor 2A): involved in, ISS; IEA; ISO
- Eif5 (eukaryotic translation initiation factor 5): involved in, IEA; ISO
- Nip7 (NIP7, nucleolar pre-rRNA processing protein): involved in, IEA

Further genes annotated to more specific terms (64):
- Abt1 (activator of basal transcription 1)
- Bop1 (block of proliferation 1)
- Brix1 (BRX1, biogenesis of ribosomes)
- C1qbp (complement component 1, q subcomponent binding protein)
- Ddx28 (DEAD box helicase 28)
- Ddx3x (DEAD box helicase 3, X-linked)
- Dhx30 (DExH-box helicase 30)
- Efl1 (elongation factor like GTPase 1)
- Eif6 (eukaryotic translation initiation factor 6)
- Eral1 (Era like 12S mitochondrial rRNA chaperone 1)
- Fastkd2 (FAST kinase domains 2)
- Fau (FAU ubiquitin like and ribosomal protein S30 fusion)
- Gm55359
- Gtpbp10 (GTP-binding protein 10 (putative))
- Gtpbp6 (GTP binding protein 6 (putative))
- Gtpbp8 (GTP-binding protein 8 (putative))
- Malsu1
- Mcat (malonyl CoA:ACP acyltransferase (mitochondrial))
- Mdn1 (midasin AAA ATPase 1)
- Mettl15 (methyltransferase like 15)
- Mettl17 (methyltransferase like 17)
- Mpv17l2 (MPV17 mitochondrial membrane protein-like 2)
- Mrm2 (mitochondrial rRNA methyltransferase 2)
- Mrm3 (mitochondrial rRNA methyltransferase 3)
- Mrps2 (mitochondrial ribosomal protein S2)
- Mrto4
- mt-Rnr1 (12S rRNA, mitochondrial)
- mt-Rnr2 (16S rRNA, mitochondrial)
- Mterf3 (mitochondrial transcription termination factor 3)
- Mterf4 (mitochondrial transcription termination factor 4)
- Mtg1 (mitochondrial ribosome-associated GTPase 1)
- Mtg2
- Ndufab1 (NADH:ubiquinone oxidoreductase subunit AB1)
- Ngrn (neugrin, neurite outgrowth associated)
- Noa1 (nitric oxide associated 1)
- Nop2 (NOP2 nucleolar protein)
- Nop53
- Nsun2 (NOL1/NOP2/Sun domain family member 2)
- Nsun4 (NOL1/NOP2/Sun domain family, member 4)
- Prkdc (protein kinase, DNA activated, catalytic polypeptide)
- Pwp2 (PWP2 periodic tryptophan protein homolog (yeast))
- Rbfa
- Rcc1l (reculator of chromosome condensation 1 like)
- Rpf2
- Rpl10l (ribosomal protein L10-like)
- Rpl11 (ribosomal protein L11)
- Rpl24 (ribosomal protein L24)
- Rpl38 (ribosomal protein L38)
- Rpl5 (ribosomal protein L5)
- Rps10 (ribosomal protein S10)
- Rps14 (ribosomal protein S14)
- Rps15 (ribosomal protein S15)
- Rps19 (ribosomal protein S19)
- Rps25 (ribosomal protein S25)
- Rps28 (ribosomal protein S28)
- Rps6 (ribosomal protein S6)
- Rpsa (ribosomal protein SA)
- Rrp7a (ribosomal RNA processing 7 homolog A)
- Rrs1
- Sbds
- Tfb1m (transcription factor B1, mitochondrial)
- Tufm (Tu translation elongation factor, mitochondrial)
- Xrcc5 (X-ray repair complementing 5)
- Zfp574 (zinc finger protein 574)

GO term: ribosome assembly
The aggregation, arrangement and bonding together of the mature ribosome and of its subunits.
Identifier: GO:0042255
Parent terms: is a membraneless organelle assembly; part of ribosome biogenesis
Child terms with annotated genes: ribosomal large subunit assembly (32); ribosomal small subunit assembly (24); cytosolic ribosome assembly (10); mitochondrial ribosome assembly (29)
